Organism: Gallus gallus
Source: Gene Ontology annotations
Aspect: biological process
Evidence codes: IBA biological aspect of ancestor; IEA electronic annotation; ISS sequence or structural similarity

Genes annotated directly (10):
- ELOVL2 (ELOVL fatty acid elongase 2): involved in, IEA; IBA
- HACD1 (3-hydroxyacyl-CoA dehydratase 1): involved in, IBA
- ELOVL7 (ELOVL fatty acid elongase 7): involved in, IEA
- LOC424491: involved in, IBA
- ELOVL5 (ELOVL fatty acid elongase 5): involved in, IBA; IEA
- ELOVL4 (ELOVL fatty acid elongase 4): involved in, IEA
- HACD2 (3-hydroxyacyl-CoA dehydratase 2): involved in, IBA; IEA
- HACD3 (3-hydroxyacyl-CoA dehydratase 3): involved in, IBA; IEA; ISS
- HACD4 (3-hydroxyacyl-CoA dehydratase 4): involved in, IBA; IEA
- ELOVL6 (ELOVL fatty acid elongase 6): involved in, IEA

GO term: very long-chain fatty acid biosynthetic process
The chemical reactions and pathways resulting in the formation of a very long-chain fatty acid. A very long-chain fatty acid has an aliphatic tail containing more than 22 carbons.
Identifier: GO:0042761
Synonyms: very-long-chain fatty acid anabolism; very-long-chain fatty acid biosynthesis; very-long-chain fatty acid biosynthetic process; very-long-chain fatty acid formation; very-long-chain fatty acid synthesis
Parent terms: is a very long-chain fatty acid metabolic process; is a fatty acid biosynthetic process
